Gene list: metalloproteinase
Species: Homo sapiens
Database: Harmonizome dataset GeneRIF Biological Term Annotations
Set type: biological term
Association: gene-biological term associations from literature-supported statements describing functions of genes
Measurement: association by literature curation

Genes (191):
ABI1, ACAN, ACE, ADAM10, ADAM12, ADAM17, ADAM28, ADAM33, ADAMTS1, ADAMTS12, ADAMTS17, ADAMTS4, ADAMTS7, ALCAM, ALPG, AMELX, APBA3, APOE, APP, AREG, ARHGEF1, ARRB1, ATF3, BMP1, BRCA2,
BSG, C1QBP, CACUL1, CAMLG, CAPN1, CAV1, CCL2, CCL23, CCN1, CCND1, CD163, CD4, CD44, CD46, CDH1, COL10A1, COL2A1, CTNNB1, CTTN, CX3CL1, CXCL10, CXCL12, CXCL16, CXCL6, CXCR4,
DDR2, EGFR, EPAS1, EPHB1, EPHB3, ERBB2, ESR1, ESR2, ETV4, F2R, FASLG, FGF1, FOSB, FOXA2, FOXO3, FURIN, GP6, HAS2, HBEGF, HDAC10, HLA-DRB1, HMGB1, HSP90AA2P, ID1, IGF1R,
IL15, IL17A, IL18, IL1A, IL1B, IL20RB, IL36B, IL6, INHBA, ITGA7, ITGAV, ITGB1, ITGB3, JUN, L1CAM, LEP, LEPR, LIMK1, LTB4R2, MAPK1, MAPK3, MIR106A, MIR10B, MIR143, MIR145,
MIR146B, MIR19A, MIR29B1, MMP1, MMP11, MMP12, MMP13, MMP14, MMP16, MMP17, MMP2, MMP20, MMP25, MMP26, MMP3, MMP7, MMP8, MMP9, MRC2, MUC5AC, MUC5B, NDRG2, NEDD9, NFE2L2, NFKB1,
NOTCH1, NPPB, NR1H3, NR4A1, NR4A2, NRG1, NUAK1, NUPR1, OCLN, PAK1, PAPPA, PAX2, PCOLCE, PCSK6, PGF, PGRMC1, PLAT, PLAU, PLAUR, PROCR, PSMD14, PTEN, PTGS2, PTK2, PTK7,
PTPRZ1, RAF1, RPSA, RTN4RL2, RUNX2, S100A12, S100A4, S100B, SDC1, SDCBP, SERPINE2, SET, SKIL, SLC23A1, SLC23A2, SMAD7, SP7, SPDEF, SRC, STAT3, STX2, TGFA, TGFB1, TGFBR1, THBD,
THBS2, TIMP1, TIMP2, TIMP3, TIMP4, TLR2, TLR3, TM4SF4, TNF, TNFRSF1A, TNFSF11, VCAM1, VEGFA, VEGFD, WNT5A, YWHAB
